Phenotype: decreased cellular pyridoxine level
Species: Schizosaccharomyces pombe
Database: PomBase single-locus phenotype annotations
Description: A cell phenotype observed in the vegetative growth phase of the life cycle in which the amount of pyridoxine measured in a cell is lower than normal.
Identifier: FYPO:0004151
Synonyms: decreased cellular pyridoxine level during vegetative growth; reduced cellular pyridoxine level
Parent terms: is a decreased level of substance in cell during vegetative growth

Genes whose perturbation gives this phenotype (1):
- plr1 (pyridoxal reductase Plr1): plr1delta (deletion, Chromatography) PMID:15047724
